Organism: Homo sapiens
Source: Enrichr library HuBMAP ASCTplusB augmented 2022
Set type: marker genes of a cell type
Resource: https://hubmapconsortium.github.io/ccf-asct-reporter/

Genes (103):
ADGRF1, ADGRF4, ADIRF, ALOX15, ALOX5, ALPP, AMIGO2, ANKRD22, ANXA8, AOC3, ARHGDIB, BATF, C1orf116, C1QTNF6, C6orf132, CAPS, CDC42BPG, CDC42EP5, CDC50B, CLDN4, CLIC3, CRACDL, CXCL17, CYRIA, DOK7,
DTX4, DUSP4, EHF, ELF3, EPN3, FAM174B, FER1L4, FGD3, FXYD3, GABBR2, GBP6, GJB2, GJB3, GJB6, GNA15, GPR87, GRHL2, IDUA, IQANK1, IRF6, ITGB6, KRT16, KRT17, LCN2, LPAR5,
MALRD1, MDFI, METRNL, MYH14, NECTIN4, NOTCH3, OVOL1, PADI1, PCDH1, PEG3, PIK3C2B, PLA2G2F, PRKCH, PROM2, PRSS22, PTK6, PTPRE, PYROXD2, RAB25, RNF223, S100A14, S100A4, SCEL, SEC16B, SEMA4A,
SERPINB5, SH2D3A, SLA, SLPI, SMIM22, SNCG, SOWAHB, SPINT2, SRMS, ST14, TLE2, TLR4, TMC4, TMEM154, TNS4, TTC22, UGT1A6, UPK1A-AS1, UPK1B, UPK2, UPK3A, UPK3B, VGLL1, VIPR1, WNT10A,
XPNPEP2, ZIM2, ZNF750

Gene list: Superficial Cell Of Bladder urothelium - Urinary Bladder
